GO term: matrix side of mitochondrial inner membrane
Species: Sus scrofa
Database: Gene Ontology annotations
Description: The leaflet of a mitochondrial inner membrane that faces the matrix, including any protein embedded in, attached to, or peripherally associated with it.
Identifier: GO:0099617
Parent terms: is a lumenal side of membrane; part of mitochondrial inner membrane
Aspect: cellular component
Evidence codes: IEA electronic annotation

Genes annotated directly (3):
- DNAJC19 (DnaJ heat shock protein family (Hsp40) member C19): located in, IEA
- LOC100626988 (nitric oxide-associated protein 1): colocalizes with, IEA
- NDUFAF5 (NADH:ubiquinone oxidoreductase complex assembly factor 5): located in, IEA
